Organism: Caenorhabditis elegans
Source: Gene Ontology annotations
Aspect: biological process
Evidence codes: IMP mutant phenotype; NAS non-traceable author statement

Genes annotated directly (5):
- pph-6 (Serine/threonine-protein phosphatase 6 catalytic subunit): involved in, NAS PMID:20040490
- csnk-1 (Casein kinase I gamma): involved in, IMP (happens during embryo development; happens during asymmetric cell division) PMID:18694560; IMP PMID:18694560
- ham-1 (Stork-head box protein ham-1): involved in, IMP (happens during asymmetric neuroblast division) PMID:23946438
- saps-1 (Serine/threonine-protein phosphatase 6 regulatory subunit): involved in, NAS PMID:20040490
- tcc-1 (Ribosome-binding protein 1): involved in, IMP PMID:23699393

Complexes and other annotated entities (1):
- pph-6-saps-1 phosphatase complex: involved in, NAS PMID:20040490

Further genes annotated to more specific terms (69):
- tba-1 (Tubulin alpha chain)
- egl-20 (Protein Wnt)
- bar-1 (Beta-catenin/armadillo-related protein 1)
- let-99 (Protein let-99)
- dnc-1 (Dynactin subunit 1;Dynein associated protein domain-containing protein)
- gad-1 (Gastrulation defective protein 1)
- csn-3 (COP9 signalosome complex subunit 3)
- skr-2 (Skp1-related protein)
- cls-2 (Protein CLASP-2;TOG domain-containing protein)
- ced-6 (Cell death protein 6)
- dsh-1 (DiSHevelled related)
- atx-2 (Ataxin-2 homolog;Sm domain-containing protein)
- npp-4 (Nucleoporin p58/p45)
- unc-116 (Kinesin heavy chain)
- ced-10 (Ras-related protein ced-10)
- zyg-8 (Serine/threonine-protein kinase zyg-8)
- par-6 (Partitioning defective protein 6)
- dsh-2 (DiSHevelled related)
- apc-1 (Anaphase-promoting complex subunit 1)
- dnc-2 (putative dynactin subunit 2)
- ced-1 (Cell death abnormality protein 1)
- nud-2 (Protein nud-2)
- tba-2 (Tubulin alpha-2 chain)
- cdc-42 (Cell division control protein 42 homolog)
- ppfr-1 (Serine/threonine-protein phosphatase 4 regulatory subunit 1)
- aspm-1 (Calponin-homology (CH) domain-containing protein)
- let-711 (CCR4-NOT transcription complex subunit let-711)
- npp-3 (Nuclear Pore complex Protein)
- mes-1 (Protein mes-1)
- mom-2 (Protein mom-2)
- gsk-3 (Glycogen synthase kinase-3)
- gpb-1 (Guanine nucleotide-binding protein subunit beta-1;WD_REPEATS_REGION domain-containing protein)
- hmp-2 (Armadillo/beta-catenin-like repeat protein;Beta-catenin-like protein hmp-2)
- kca-1 (Kinesin Cargo Adaptor)
- wrm-1 (Armadillo repeat-containing protein wrm-1)
- ced-7 (ABC transporter ced-7;ABC transporter domain-containing protein)
- mom-5 (Protein mom-5)
- lgl-1 (Lethal giant larvae homologue 2 domain-containing protein)
- lis-1 (Lissencephaly-1 homolog)
- H05L14.3 (RING-type domain-containing protein)
- ubxn-2 (SEP domain-containing protein;UBX domain-containing protein;UBX domain-containing protein 2)
- cls-3 (Protein CLASP-3)
- mig-14 (Protein wntless homolog)
- cmd-1 (Calmodulin;EF-hand domain-containing protein)
- src-1 (Tyrosine protein-kinase src-1)
- par-3 (PDZ domain-containing protein;Partitioning defective protein 3)
- mig-5 (Segment polarity protein dishevelled homolog mig-5)
- mel-26 (Protein maternal effect lethal 26;Protein roadkill)
- klc-2 (Kinesin light chain)
- dhc-1 (Dynein heavy chain, cytoplasmic)
- dcn-1 (Defective in cullin neddylation protein 1)
- pab-1 (Polyadenylate-binding protein)
- ags-3 (Activator of G protein signaling;TPR_REGION domain-containing protein;Tetratricopeptide repeat protein 28)
- R07E4.1 (Fibronectin type-III domain-containing protein)
- gpr-1 (G-protein regulator 1)
- hmr-1 (Cadherin-related hmr-1)
- npp-1 (Nucleoporin Nup54 alpha-helical domain-containing protein)
- ooc-3 (Chloride channel CLIC-like protein 1)
- par-5 (14-3-3 domain-containing protein;14-3-3-like protein 1)
- npp-13 (Nuclear pore protein)
- ced-12 (Cell death abnormality protein 12)
- npp-11 (Nsp1_C domain-containing protein)
- F01G10.5 (HOOK_N domain-containing protein)
- cls-1 (Protein CLASP-1)
- gpa-16 (Guanine nucleotide-binding protein alpha-16 subunit)
- gpr-2 (G-protein regulator 2)
- mls-2 (Homeobox protein mls-2)
- lin-5
- klc-1 (Kinesin light chain)

GO term: spindle localization
Any process in which is the spindle is transported to, and/or maintained in, a specific location.
Identifier: GO:0051653
Synonyms: establishment and maintenance of spindle localization; spindle localisation
Parent terms: is a cell cycle process; is a organelle localization
Child terms with annotated genes: establishment of spindle localization (71)
